Gene list: caloric
Species: Homo sapiens
Database: Harmonizome dataset GeneRIF Biological Term Annotations
Set type: biological term
Association: gene-biological term associations from literature-supported statements describing functions of genes
Measurement: association by literature curation

Genes (20):
ANGPTL4, POMC, GCG, INS, FAAH, GH1, FOXA3, CNR1, PPY, MTHFR, PON1, GHRL, NOX4, TAS1R2, MT-CYB, SIRT1, AGT, PYY, SIRT3, ADRB3
